# L3MBTL1 (L3MBTL histone methyl-lysine binding protein 1)

Organism: Homo sapiens
Source: ChEA3 tissue library, all tissues
Content: genes co-expressed with the factor in samples of this tissue

Co-expressed genes (300):
FAM228B, FSIP2, INTU, TMEM212, ADAMTSL3, TIGD1, WTIP, RPAP2, ACOT11, OLA1P3, AL023806.1, MCF2L2, HTN1, CCDC122, FRK, TTC7B, B4GALNT2, MIPOL1, CFAP69, ZBTB8B, KIAA1328, ASB3, ASPA, ATP9B, MYCBPAP,
AP4S1, SPATA6L, ZNF670-ZNF695, ZNF471, MTRFR, ZNF445, SHISA9, WDPCP, PCDHA4, ASTN2, ERVW-1, CLN5, CCDC125, C12orf76, RP11-455G16.1, STARD9, FBXO15, POLR2J3, CYB5R5, CCDC30, TMC2, ATXN3, RP11-307A17.2, ZC3H11D, FBXL2,
CPT1C, FAM241A, RP5-1000K24.2, KCNV1, CDKL5, LHFPL5, MPV17L, DDHD1, CFAP92, ODF2L, ZNF519, STK33, HELB, RNFT2, FGF13, RASEF, RP11-484L7.2, PKD1L2, NEDD4, BLOC1S6, TCF23, RPS6KL1, SRGAP3, CCDC169, ZSCAN30,
ZNF713, GPR137C, NOPCHAP1, LINC02898, C2orf92, C2orf81, ZNF546, KCNE4, OPRD1, TMEM182, RP11-10O17.1, AC008072.1, ZNF382, EFCAB12, PDE6A, REXO1L1P, ZNF793, CRYBB2P1, RP11-536C10.3, ZNF667, ZNF26, RILPL1, PGM5P2, TOGARAM2, TEX9,
AP002962.1, TSLIG3C, FAM227A, RP11-619A10.1, ADGRD2, NXNL2, ZNF8, MYLK3, UNC80, ZNF37BP, CAPS2, ZNF714, CLCN2, MBD5, FTO, TTC34, AC156455.2, CATSPER2, TCTN1, SCAND2P, PPP5D1P, IGFL4, GSTO2, HCAR1, ARHGAP28,
RPS6KA5, INO80C, TRIM73, GNRHR2, SPIRE2, POTEC, AGO3, ZDHHC15, TMEM116, CCDC90B, POU5F2, RP5-1063M23.3, CCDC57, ZNF621, AKR1B15, DYNAP, ARL17A, AP006285.1, AP006285.2, DRC8, TPH2, SLC27A5, CA5A, RP11-308D16.2, FAM221A,
CSPG4P12, EFHC1, LRIG2, CTC-281F24.3, SLC35E3, ZNF891, CYSLTR1, HINFP, LINC02210, PRDM7, XRCC2, SLC22A25, CDK10, GTF2IP7, GOLGA2P5, KIAA2012, MAB21L3, EPPIN, DISP2, GABPB2, USHBP1, SFT2D2, PLEKHA5, SLFN12L, ANKRD36,
NPAP1, RP11-74M13.4, EPB41L4A, ZNF674, APOL4, UBAP1L, LUC7L, TMEM45A, TCAF2, ALG11, GPR173, SULT1B1, MYORG, SPINK9, PAAF1, IFT81, AGBL4, HNRNPA1P54, NKTR, SKINT1L, PCDHGA8, MAST1, MAGI2, CSTPP1, EFCAB3,
CCDC38, DNM1P51, ORC4, C4orf36, SPTLC3, ABI2, SLC9A4, RP11-124L9.2, DMAC2L, ZNF397, SAG, ANKS1B, CABP4, CYB5R4, CATSPERB, ZNF785, RP11-169L17.3, RP11-226E21.4, C4BPB, ZNF233, ZNF37A, GLIPR1L2, RP11-526A4.1, CA5B, TMEM213,
SCAI, RP11-124L9.1, YWHAQP5, CTD-2554C21.2, ACBD7, RP11-153M7.3, RP1-76C18.1, CFL1P1, WDR93, C12orf60, CHN2, KIR3DX1, SRD5A1, PEAK1, CNR2, KPNA5, BCAS4, TRIM72, SBF2, ATP10B, SHC4, GTF2IRD2, FAM9C, ZNF814, SPRED3,
PGBD2, HTN3, ZC3H6, ZNF442, SPDYE16, SLC22A11, SUZ12P1, ABCA9, WSB1, BAZ2B, WHAMMP3, RP11-286N22.8, ZNF665, KCNJ5, ZNF470, ZBTB25, USP49, AKAP9, EFCAB6, ZNF791, ATCAY, MORC4, RGPD5, CBFA2T2, HLA-L,
ZNF839, ANKLE1, MDM4, RIC3, CH17-5A7.1, ZNF774, PLA2G4C, ZNF280D, CECR7, SLC27A1, CFAP54, CACNB4, CFAP221, ARHGEF9, PATE4, RP11-689J19.1, POLN, CYP3A5, TIAM2, STPG4, SLC4A8, CFAP97D1, LINC00680, OPHN1, C15orf40
